DisGeNET Gene-Disease Associations
Organism: Homo sapiens
Source: Harmonizome
Gene-disease associations sourced from curated repositories, GWAS catalogues, animal models and the scientific literature

Her-2 Protein Overexpression: BRCA1, EGFR, ERBB2, ESR1
Athabaskan Brainstem Dysgenesis: HOXA1
Parafoveal Telangiectasia: CNTF, GSTP1, HPGDS, PLXNA2
Solitary Osseous Plasmacytoma: PCNA
Megalencephaly-Polymicrogyria-Polydactyly-Hydrocephalus Syndrome: AKT3, CCND2, PIK3R2
Xiphophorus Melanoma: MITF, TYR
Testicular Stromal Tumor: DICER1
Bile Duct Adenocarcinoma: LAT, S100A4, SLC7A5, SMAD4
  A bile duct carcinoma that derives_from epithelial cells of glandular origin. (Human Disease Ontology, DOID_4896)
Vaginal Yeast: MBD2
Staphylococcus Aureus Endocarditis: CXCL8
Septicemic Melioidosis: SELENBP1
Amygdalo-Hippocampal Epilepsy: KCNT1
Cystinosis, Infantile Nephropathic: CTNS
Navajo Familial Neurogenic Arthropathy: MPV17
Recurrent Biliary Tract Carcinoma: RRM1
Strabismus Fixus: PHOX2A
Chagas' Disease Without Mention Of Organ Involvement: CCL2, CCL3, CCL5, IFNG, VIM
Ghosal Hematodiaphyseal Syndrome: TBXAS1
Nerve Compression Syndrome: MAG, MPZ, PMP22, REEP1, UCK1
Cavernous Hemangioma Of Retina: CCM2, KRIT1, PDCD10
Hydroa Vacciniforme-Like Lymphoma: ACSBG1, GATA2, IFNG, RAPH1, TNFRSF8
Spondylocheirodysplasia, Ehlers-Danlos Syndrome-Like: SLC39A13
Anti-Mag Neuropathy: B3GAT1, HLA-DRB1, IL10, IL6, MAG
Superior Limbic Keratoconjunctivitis: CCL2, MT-CO2, MMP1, MMP3, PTGS2
Ethiopian Cutaneous Leishmaniasis: SLC11A1
Bronchiolitis, Exudative: IFNG
Broad Distal Phalanges Of All Fingers: B3GAT3, CHST3, IFT122
  Abnormally wide (broad) distal phalanx of finger of all fingers. (Human Phenotype Ontology, HP_0009880)
White Sutton Syndrome: POGZ
Anal Cancer Metastatic: EGFR, KRAS
Rocky Mountain Spotted Fever: EHMT2, F3, IL1A
  A spotted fever that has_material_basis_in Rickettsia rickettsii, which is transmitted_by ticks (Dermacentor variabilis and Dermacentor andersoni). The infection has_symptom fever, has_symptom headache, has_symptom abdominal pain, and has_symptom maculopapular rash progressing into papular or petechial rash. (Human Disease Ontology, DOID_0050052)
